microRNA set: GO0010628 positive regulation of gene expression
Species: Mus musculus
Database: miEAA, miRWalk GO mature

microRNAs (65):
mmu-let-7b-5p, mmu-miR-106b-5p, mmu-miR-122-5p, mmu-miR-124-3p, mmu-miR-125b-5p, mmu-mir-132, mmu-miR-132-3p, mmu-miR-133a-3p, mmu-miR-136-5p, mmu-mir-137, mmu-miR-142a-3p, mmu-miR-145a-5p, mmu-miR-146a-5p, mmu-miR-148a-3p, mmu-miR-149-5p, mmu-miR-150-5p, mmu-miR-155-5p, mmu-miR-15a-5p, mmu-miR-16-5p, mmu-miR-17-5p, mmu-miR-181a-5p, mmu-miR-184-3p, mmu-miR-190a-5p, mmu-miR-195a-5p, mmu-miR-196a-5p,
mmu-miR-199a-3p, mmu-miR-1a-3p, mmu-miR-200a-3p, mmu-miR-206-3p, mmu-miR-20a-5p, mmu-miR-20b-5p, mmu-miR-21a-5p, mmu-miR-221-3p, mmu-miR-222-3p, mmu-miR-223-3p, mmu-miR-24-3p, mmu-miR-26a-5p, mmu-miR-26b-5p, mmu-miR-27b-3p, mmu-miR-297a-5p, mmu-miR-298-5p, mmu-mir-29a, mmu-miR-29a-3p, mmu-miR-29b-3p, mmu-miR-301a-3p, mmu-miR-301b-3p, mmu-miR-30e-5p, mmu-miR-324-3p, mmu-miR-324-5p, mmu-miR-326-3p,
mmu-miR-340-5p, mmu-miR-34b-5p, mmu-miR-362-5p, mmu-miR-425-5p, mmu-miR-449a-5p, mmu-miR-466h-5p, mmu-miR-471-5p, mmu-miR-494-3p, mmu-miR-541-5p, mmu-miR-709, mmu-miR-7578, mmu-miR-758-3p, mmu-miR-7b-5p, mmu-miR-9-5p, mmu-miR-93-5p
